Transcription factor: ZNF676 (zinc finger protein 676)
Species: Homo sapiens
Database: ChEA3 tissue library, pancreas
Content: genes co-expressed with the factor in samples of this tissue

Co-expressed genes (300):
ZNF208, ZNF43, RP11-117N2.2, RP11-62E14.2, RPL29P33, MSTN, ZNF728, ZNF737, NIFKP6, HIGD1AP14, RP11-432N13.2, STPG2, AC007318.5, CTAGE14P, TAS1R1, ZNF355P, CTD-3018O17.6, ZNF92, CTB-50E14.5, EEF1A1P5, EFCAB10, CTD-2116N17.1, RP11-182N22.7, PDE7B, RP3-472M2.2,
SLC25A15P2, RP11-760D2.4, PIGPP2, SPHAR, GPATCH11P1, RP11-101E19.8, RP11-88E18.1, IL2, SLC25A6P3, RP11-32B5.2, ZNF736P5Y, RP11-162I7.2, RP11-58H15.3, ZNF736P6Y, RP5-1053E7.3, ENPP7P12, RP11-1082L8.1, RP11-10F11.2, RP11-47G4.1, RP11-57B24.2, RPL21P109, RP11-225N10.3, RP11-791G16.4, RP11-293D9.2, CTD-2119L1.1,
ZNF735, PIGPP3, RPL21P47, RPL23AP78, ZNF725P, RP11-361A23.2, CHCHD3P3, ZFRP1, RP11-341D18.6, RP13-346H10.2, AC013429.4, OR10AE1P, CTB-88F18.2, FCF1P5, PTTG1P1, RP11-665C16.1, NIFKP2, RPL21P129, HNRNPA1P66, FAM8A3P, KLHL2P1, RP1-319M7.2, UBE2CP1, RP5-837M10.1, RPL23AP50,
CNOT7P2, WDR17, RP4-607J2.1, ADH5P2, RP11-680E19.1, ACSM6, OR8B7P, METTL15P3, CTB-1I21.2, RP5-1021I20.4, ST13P15, YBX1P3, RP11-813P10.2, CLIC1P1, AC002519.6, RNASE8, RP11-557F20.2, RP11-953B20.2, RPL21P75, ZNF708, ZNF679, RP11-214J9.1, FKBP4P6, CTD-2015H6.2, CTD-2272G21.2,
RP11-569A2.2, BEND3P2, RAP1AP, CTC-250P20.1, RP11-317B3.2, ELK2BP, RP11-175B9.3, PRELID3BP10, RP11-81H14.3, RP11-372K20.1, FAM220BP, ST13P16, RP11-365D23.4, RP11-136C24.1, RP1-101G11.2, TPT1P14, ST13P21, MAGOH2P, MAPK6P2, CTD-2122P11.1, EMILIN3, RP1-102G20.4, RP11-58A17.2, ZNF479, RP11-274J15.2,
RP11-56H16.1, RPS4XP18, RP4-792G4.3, SMARCE1P2, RP11-959F10.5, PDLIM1P1, ACTG1P19, AL356289.1, GGTLC2, RP11-203L2.3, RP11-629O4.1, HNRNPA1P7, NPM1P32, CTD-2571L23.9, TMED11P, RP11-454P7.1, IPO7P1, CTAGE15, RP3-355L5.3, RP11-73M18.11, BTBD10P1, RAP1BP3, RPS26P3, BTBD10P2, RP11-204C16.4,
RGPD4, XXBAC-B562F10.12, RP1-281H8.3, PDXDC2P, SLC2A3P4, CDC42P2, YWHAZP7, GDI2P1, ATP5PBP1, RPL21P106, AC027612.1, RP11-423F24.3, GAPDHP76, RPL21P110, RP5-933K21.2, ZNF91, RPL23AP73, RP3-509I19.1, HNRNPA1P57, ADAM7, BNIP3P25, RPL23AP18, GLULP4, VDAC2P1, RP11-177C12.4,
ADH5P3, LARP1P1, PCDHGC5, KRASP1, RP11-430C7.2, RPL21P103, RP11-11C20.1, RP11-112N19.1, POM121L14P, TLK1P1, RP11-760D2.13, RPL21P66, HERC2P10, ST13P13, RP3-399J4.1, RP11-325E14.2, RPL7P45, RP11-444J21.2, RP11-255H23.2, ADH5P4, RPL21P136, RP11-19G24.1, RPS27AP2, TEKT3, RPL23AP31,
RBMXP1, CDC42P5, DSCR8, C6orf163, VPS26AP1, RP11-484L7.1, PRDM5, AC010412.1, AC022405.1, NPM1P10, HNRNPCP10, TOMM20P1, RPL21P71, RPL23AP52, MTND4P26, CYP4F60P, RP11-536C10.1, SNX27, RPS6P22, ADGRE4P, CTD-2285G11.1, AC092835.2, RP11-73B8.1, ICE1, RPL23AP95,
RP11-340I6.5, KRT8P28, RP11-536C10.12, AC006445.7, CHCHD3P1, HCRTR1, RPL29P22, AC002069.6, RP11-355K23B.1, RP11-160A9.3, ST13P10, RP4-814D15.1, SYNJ2BP-COX16, KRT8P25, CCNT2, HSPD1P8, FTH1P20, HSP90B3P, ST13P18, RPL35P9, NPM1P27, RP11-211G3.2, ST13P20, MTND2P32, CROCCP5,
SPATA2P1, PALM2AKAP2, SF3A3P1, DTWD2, RPL21P134, TRDMT1, RP11-420A21.1, POU4F2, BCLAF1P2, ST13P19, RP11-340I6.6, CTD-2244C20.1, RP11-9D8.1, RPL7P58, RP4-814D15.2, EEF1A1P29, ZNF678, ADHFE1, RPL23AP38, TFAMP1, HS6ST1P1, NFYAP1, CYCSP23, RP3-347M6.2, RPL21P126,
AC078899.3, RP11-432B6.3, DBF4P1, TNPO1P3, ZNF732, RP11-262D11.2, NUS1P1, RP11-760D2.7, AC073610.5, RP11-566K19.8, AC013474.4, TTLL2, RPL21P43, SINHCAFP1, RP11-1042B17.1, RP3-522P13.1, GRAMD4P7, RPL7P25, AC091492.2, RNF19A, CTD-2313J17.3, RP11-129H15.4, RP11-69M1.3, CLDN20, FNBP1P1
